Organism: Mus musculus
Source: miEAA, GO Annotations indirect mature

microRNAs (8):
mmu-miR-301b-3p, mmu-miR-15a-5p, mmu-miR-124-3p, mmu-miR-203-3p, mmu-miR-17-5p, mmu-miR-297a-5p, mmu-miR-340-5p, mmu-miR-19b-3p

microRNA set: angiotensin-activated signaling pathway involved in heart process (GO:0086098)
